Organism: Xenopus laevis
Source: Gene Ontology annotations
Aspect: molecular function
Evidence codes: IEA electronic annotation

Genes annotated directly: enables, IEA (7):
adora1.S, adora2b.L, adora3.3.L, adora2a.S, adora2a.L, adora2b.S, adora1.L

GO term: G protein-coupled adenosine receptor activity
Combining with adenosine and transmitting the signal across the membrane by activating an associated G-protein; promotes the exchange of GDP for GTP on the alpha subunit of a heterotrimeric G-protein complex.
Identifier: GO:0001609
Synonyms: adenosine receptor activity, G protein coupled; adenosine receptor activity, G-protein coupled; G protein coupled adenosine receptor activity; G-protein coupled adenosine receptor activity; P1 receptor
Parent terms: is a G protein-coupled receptor activity
